GO term: internal mRNA (guanine-N7-)-methyltransferase activity
Species: Rattus norvegicus
Database: Gene Ontology annotations
Description: Catalysis of the reaction: a guanosine in mRNA + S-adenosyl-L-methionine = an N(7)-methylguanosine in mRNA + S-adenosyl-L-homocysteine.
Identifier: GO:0160090
Parent terms: is a mRNA methyltransferase activity
Aspect: molecular function
Evidence codes: IEA electronic annotation; ISO sequence orthology

Genes annotated directly (1):
- Mettl1 (methyltransferase 1, tRNA methylguanosine): enables, IEA; ISO
